Transcription factor: NR2F6 (nuclear receptor subfamily 2 group F member 6)
Organism: Homo sapiens
Source: TFLink, small- and large-scale evidence (part 2 of 3)

Targets, continued:
MYO15B, SLC35F6, FMC1, TNFSF13, FUT6, CSKMT, C2, OGA, ETFRF1, ARPC5, BOLA1, TMEM86B, TOR1AIP2, KLF11, TTL, RABL2B, GMFB, GPR160, CDC14B, GNPAT, ASAH1, SNRNP40, FUT5, DDX21, TRAPPC8,
EDC3, ZBTB46, MYEOV, UQCRC2, PHF8, GALNT11, LILRA2, PTDSS2, RNF43, SLC25A24, BEND3, TRIP10, FIS1, DAB2, FUBP3, MRPL47, PUF60, MDK, TMCO6, ESCO1, EAF2, SIN3B, CNBD2, WBP1, IL4R,
NACC1, ITIH2, STT3B, REPIN1, SERF2, RNF207, CELF1, ZNF556, CENPBD1P, AP4S1, ZSCAN16, GMEB1, NAA16, EIF2S1, PTPN23, RABL3, ACAP3, FSD1, SPHK2, PRUNE1, PKP3, CXCL11, UBIAD1, JOSD1, TAMALIN,
CNTNAP1, LARP4B, C19orf25, ATP6AP2, GPAT4, KLHL8, SLC49A3, ZNF19, H2BC11, GPX2, CREB3L2, SIPA1, HADHA, DHX38, UAP1, PCCA, SOCS2, ARL3, ACSL5, BOD1, AAGAB, PGPEP1, MYOM3, NINJ1, GALNS,
PSMA5, ARHGAP26, CFAP52, GABRE, PHYHIP, STXBP2, DNMT1, MRPL9, PPP1R21, ARSG, ADAMTSL4, DAXX, KANK1, ASNS, ERCC3, ZNF681, AKT1S1, KRTCAP2, TMF1, IFT20, MRPL27, RAP1GAP, COA6, NT5E, GRPEL1,
TNRC6C, TSPYL2, ZNF575, BICDL1, SPAG9, URB1, TOR1A, ZBTB35, RUVBL2, ZBTB12, N4BP2L2, SOCS4, NUDT4, HEPACAM2, TBCE, METTL26, CWC25, C6orf62, TRMT1, CCDC77, CLHC1, SCNN1G, PDGFRL, PLEKHN1, PSME4,
DNAAF5, NEDD8, PTDSS1, ZMYND11, EPB41L2, PRADC1, RNF216, RNF111, FDPS, H2AC20, NENF, NET1, SNORC, ZNF593, NDUFA2, ATP5MGL, OBSCN-AS1, RBM7, MIOX, HMGN3, GSTA4, AASDH, LGALS7, RETREG2, LCLAT1,
ITGB8, ZNF608, ARL2-SNX15, ANAPC10, NBPF9, VMA12, DPP3, PDK3, TSG101, B4GALT2, MYH9, B3GLCT, PRPF40A, IL6ST, P3H3, PDP1, FAN1, BUB3, POM121, HBS1L, L3MBTL1, SYT14, PAQR7, ZNF398, ZCCHC17,
USP54, RYR1, MAGI3, ITGB7, CCDC107, BTF3, PDAP1, DIS3L2, MAPK11, TMEM50B, ZNF709, ELFN1, DEAF1, GSE1, APRT, FAF2, NECAB3, SLC9A1, NADSYN1, RAB11FIP3, BABAM1, JAML, EIF3E, ZHX3, COPG1,
LY75, PDIA5, CPN2, SLC51A, MOGAT2, H2BC5, SLC22A7, FBP1, XKR8, DNMT3L, ALB, FOXJ3, BRF2, LAMP1, ZFAND1, NDST1, MRPL3, PARN, EPHX2, LMAN2, PPP1R15B, PIPOX, PALM, DHTKD1, DYNLT4,
SH3PXD2B, CD320, RIPK1, UBTD2, SH3BGRL2, TIMCC, SLC2A13, NHEJ1, RANGRF, TMEM54, ASPHD1, AMN, SLC29A1, KDM4C, ITGAV, FHAD1, GLRX5, STON2, TOP2B, AP3S1, OR10C1, IL1RN, MSRB1, C2CD5, RAD9A,
ZBED8, IGFBP1, NFKBID, ZNF444, CDK11B, CTDSP1, NOB1, PYCR1, OR2F1, JADE2, ELF2, FBXL14, GIPR, RSBN1, HDAC1, MYL6, ZNF672, HDAC4, TMEM253, NOMO1, RFX4, RSPH14, IK, MAST3, ARL6IP1,
LOXL4, ATP6V0D1, RASSF2, RNMT, CENPV, EMC8, ELK3, MAGOH, ELP6, SCRIB, GALNT17, TBR1, DPH7, CCDC177, FAH, DPF3, STAT1, CACUL1, STIM1, MTG2, GRHPR, TNFRSF10D, RPL4, TSNAX, EPHB1,
TGFBRAP1, PRPH, SOX6, PSMA1, BCL2L11, GRHL3, AMACR, ZNF821, WDR77, ATP6AP1, UQCC1, IGF2BP3, FSCN1, LAMTOR4, TSNAX-DISC1, LDLRAD2, SNCG, TSR1, HNMT, PEX19, ZSCAN2, ZNF181, DHX32, CFAP65, PGM2L1,
PPP4R2, RAPGEF5, APLP2, NOL8, NAA50, SEC62, TRPM4, RHNO1, SERPINI1, TBCB, TMEM11, MID1IP1, ORC2, SSNA1, MED14, ICE1, BIRC5, WASHC5, SLC1A3, CCL16, EIF3K, ZFYVE26, NARS2, ODAD3, IL13RA1,
FAM91A1, SLC26A9, KCTD3, CDC42, WT1, PDPK1, MRPL11, TAF1, COQ6, WDR33, ZNF227, PPP1R11, GSK3A, COMMD1, SMPDL3A, DMD, TESC, POLR3D, JUP, KIAA1328, ALOXE3, NIPSNAP1, PIGL, MLLT3, RPGRIP1,
ANKRD65, RILP, RPH3A, ALDH18A1, ACBD7, REEP3, LBR, ZNF781, PLEKHA5, RPS6, CDK7, HNRNPLL, CRLF1, LRRC40, GM2A, PGK1, ZNF585B, ZNF512B, FBXO48, TIMMDC1, HILPDA, M6PR, VPS13B, HLF, TEDC1,
C1orf50, CNOT2, PPCDC, ZNF655, VARS1, C2orf92, CLNS1A, FER, TIPARP, ZNF530, ZNF843, RPP21, ZSCAN9, SETD1B, MRPS16, RAB42, CFAP298, PTGES2, GRAP2, MAP2K1, RCN2, PLA2G15, SAPCD1, SLX4IP, CFI,
RARB, STARD4, MRPS2, CDKL1, KIAA1671, SHC2, KDM2A, OXA1L, HK2, CHKB, CT62, MYADM, PIGG, C5orf22, STX6, SCO2, CEP128, SDHAF1, CKAP2, GEMIN8, ZC3H6, PDIA2, GPHRA, HERC3, DHRS7,
RAB11FIP2, ANKS1A, FAXDC2, LMBRD2, EIF4A1, LRAT, ST6GALNAC6, PHF5A, ARMC3, MARCKS, GABBR2, CREB3L1, SLC17A2, ZFTRAF1, ZNF415, ANKRD24, YPEL5, NACA, BLOC1S5, KANSL1L, GNAQ, CNST, C12orf56, SP6, RSPH10B2,
ZNF169, STAT4, WDR6, CHEK2, SECISBP2, MYLK3, GTF3A, CCSAP, TTC12, ZNF20, CCDC192, PANO1, TRMT44, DHX36, EMC1, TMEM232, MAP3K13, PFKFB4, TCF25, U2SURP, AP3B1, MAP4, RBM38, LSM11, SDF4,
PRRG1, CCDC148, MATN1, RAMP1, NFKBIE, ZC3H12A, OXR1, IGLV1-44, SLC5A10, CAMK2B, COL7A1, SLC41A3, TLDC2, VIP, TAF8, CNOT8, NAA60, SMOX, MPIG6B, TCERG1, PLIN4, INTS10, SARS2, RASSF4, SMIM30,
GPX1, PSORS1C1, TNFRSF10C, ZEB2, PRSS16, C19orf47, IGF1R, RHOT1, OSBPL2, TAS2R13, SLC25A36, MKRN2, NCAPD3, TMEM97, SPAG8, CARF, PGGT1B, NRBP1, ZFYVE21, MAP3K6, SDCBP, CDKL3, ENTR1, OSBP2, GRSF1,
COMMD2, TPH2, ASTE1, RPS9, ZNF823, CNNM2, NMNAT1, IDH3B, ADAP1, NUSAP1, KYNU, PARD6B, LBP, PRLR, TPRG1L, COMMD9, RIC8B, BIRC7, ZNF383, KLK13, NEDD4, KDSR, KCTD7, BSND, RTL10,
DEF6, BOLA3, EPS8L2, PNPLA6, UBE2L3, MLXIP, TOX2, RNF24, HAUS2, NTAN1, WDR55, GORASP2, EPPIN, ZNF225, SEC61G, PPP1R15A, GLI1, ALOX15, FAM43A, CORO7, MFSD8, PROKR1, AGT, PTPRH, AMT,
HNF1A, COG5, GTF3C1, RHOV, NLRP1, CHAF1B, ZNF317, DTL, RASSF10, ATG2B, PMVK, TANC1, TP53, CNIH3, TMC8, RPS15, TAMM41, TFF1, SDHD, CCDC159, ITGA4, ATE1, SDC2, COMMD3, LCMT2,
RAP1B, SLC2A11, UCHL3, GCHFR, MED1, TATDN3, COASY, SDCCAG8, SIRT3, PNRC1, GBA2, TSNAXIP1, RBP4, CALU, SYN1, EIF4EBP2, GDPGP1, FXYD1, BPNT2, CLCA1, MMAB, SMAD6, TAF3, CRPPA, BCKDK,
CLDN2, LACTB2, ZHX1-C8orf76, PRP4K, ATP5F1B, SFXN5, UBE2D4, ZNF782, USP39, B3GAT3, GRAMD4, FBXO43, ACAA1, TCFL5, ENPP3, UBXN8, MTF1, TRMT13, HRAS, NABP1, DAB1, TFB1M, KRR1, DRAM2, USP7,
PSMC3IP, FAT3, MAFF, UBASH3A, ZBED4, RTEL1, NHLRC3, ORM2, SZT2, HNRNPA1, KPNA3, CYP4F12, EIF4B, GPR17, INPP5K, PAK2, FAM178B, KRABD3, CHRD, TTK, MTM1, CUL9, MPI, PRR14L, PPP6R3,
BKGD, AHI1, ZYX, NGRN, F2R, KCTD18, NXF1, CCDC134, SNX29, MFN2, SELENOH, SRP14, XPA, EPM2A, FBXL6, KIF2A, CAMSAP1, COX14, RAB32, SAMHD1, PLA2G12B, MRPS25, EYA3, TIGD1, H2BC21,
MAPK1IP1L, TSPAN13, CMC4, TZMP1, MAPRE2, GLYR1, LYPLAL1, NES, GSTO2, VASN, STX16, DYNC2H1, DGKD, TMEM135, FADS1, TMEM272, ALDH1B1, SERPINA7, ZNF273, TAF1A, TOP3B, IPO8, CDS1, ERMAP, CCN5,
FAM174B, NEK8, SUMO1, POLR3A, ARID4A, CWC15, ZNF32, STK17A, METTL18, NHSL3, PGAP4, GSDMA, TRAPPC11, RASD1, GATAD2A, CD59, ABHD2, NFIC, CFAP68, MBD1, ANGPTL8, HACD2, CD14, UBE2E1, PYGM,
IL17RD, TMEM221, TMEM254, SDHA, DDB2, CEBPB, LRRC37A3, TPGS2, SMC3, CLTC, ATF7IP2, LMTK2, GATA4, HOXA4, TARS3, IFRD2, RMP64, COMMD4, UBA6, MYL4, P2RX6, OTUD6B, PYROXD2, POLI, BRD9,
CHCHD7, ZNF674, SFI1, H2BC4, SP100, INO80D, ZMAT3, PNCK, MCCC1, BARD1, MRPL2, SH3RF1, IL5, MTRR, TIPE2, EPRS1, CAPN15, ADRA1D, MISO1, ZNF410, IDI1, IMPA2, GINS3, TMEM45A, ZNF516,
RAC1, ZNF140, MBNL3, RGMB, FAM185A, BCL6B, PRKAR2B, FRAT2, THRA, SELENOV, DOCK2, ORM1, IMPG1, EHD2, CCDC68, ARNT, ZKSCAN1, PRR5L, MUC3A, BMP4, ZNF8, GTF2H4, UBR1, CPT1A, GPHRB,
CHKA, DDX19A, SLC7A2, KRTDAP, BRF1, SFPQ, PIGU, UBD, IAH1, AP2S1, DCUN1D3, EHMT1, TAF5, KCTD6, EIF4E3, GAREM2, KIFAP3, PREPL, FKBP9, CCNJ, ZC3H3, SMPD4, H1-0, CATIP, NCR1,
XIAP, OAS1, ACOT6, CX3CL1, PLSCR3, TYMP, ARHGEF3, OGFR, CA2, CDC20, EXOG, C3orf86P, PAX6, MARF1, QSOX1, RAB13, HEBP1, TNFRSF9, AP5B1, LRBA, TFEB, GLO1, CHCHD1, ARL14EPL, TTC38,
PALM3, CD300LG, SEMA4G, SLC38A6, LYSMD4, ZNF367, SPESP1, PRRC2A, POLQ, KAT2A, NCBP3, PEX16, CYGB, TRIM46, EXOSC3, KCNAB2, PAPOLA, LCN10, HIBCH, P2RX1, TOGARAM2, SLC19A2, GRAMD2B, PTGDS, SRFBP1,
FAM53B, PMM1, JKAMP, ZBED1, BTF3L4, UBOX5, MAPK13, SLC34A3, PRMT9, FAHD1, B4GALT3, H2BC13, TMEM168, PES1, DDX59, MAML3, SULT1A1, TAB1, CNNM3, VOPP1, PSD4, SIRT2, LYPD4, LIFR, TGS1,
IBTK, CDK2AP1, HNF1B, SPTBN1, MYC, TPST1, RNF183, PABIR1, KDM4B, FNDC10, SCAF1, ZDHHC1, TSPAN1, PROSER2, LTBR, PCDH9, ERRFI1, MRPS28, ZNF143, PKD2, LRRC46, SYP, DOCK6, GCAT, RESP18,
SDCBP2, EXD2, ATF6, REXO4, B3GNT2, PCYT1A, DBNL, CHST13, FGD4, CDCA5, TRDMT1, NTNG1, ATP5F1E, RPL10A, PIK3R2, PCBD2, SRPRA, RS1, PRKD1, DNTTIP2, PITRM1, AHRR, SRCAP, TPT1, EWSR1,
NOL6, AHSG, PEPD, CST5, ZNF510, TSPYL4, REL, PHYHIPL, ACSM1, TSEN54, ZHX2, OARD1, TMEM120A, RAB3B, KLC2, TYW1, TCP11L2, STAR, C1GALT1C1, CEBPD, FUNDC1, SCAMP5, FTO, NUP54, CELF5,
ZNF684, BATF3, RGS20, FNIP2, CMTM3, HDAC7, CDK5, ARMC9, RNF130, ST3GAL1, ARL5B, ZNF461, PAAT, ZNF165, FRMD6, OAT, TSSK3, LIMS1, MAST2, PLEKHG5, KAT6B, CYP8B1, PLOD3, IGLV5-37, IFNGR1,
CREB3, ALDH16A1, TTLL11, LIN37, DCBLD1, ZNG1C, CRYM, MOCOS, CYP2W1, IQSEC1, MRNIP, SLC6A12, IMMP1L, PIK3R4, EFCAB12, TSPAN15, TRIM13, GEMIN4, CRYGD, SAXO2, KREMEN1, TBC1D8, TFPT, FABP1, MTSS2,
NT5C2, FGG, ZNF623, CPQ, PAICS, FZD9, CLDN19, PHF20, NUDT5, ERLIN2, ISOC2, ACTG1, GYPE, RPS19BP1, USP49, PLEKHH2, TMEM185B, TMEM43, FBLN1, TENT5B, DYNC2LI1, ZNF497, MYNN, TMEM140, GMEB2,
SQSTM1, BRD1, ADAP2, SEC24C, RBM18, MTTP, MORF4L1, NUCLEOLIN, PLK4, PUDP, PKN2, RAB33B, DCAKD, CD99, TENT5A, PTRH1, NADK, NFE2L1, TUT1, CSAG1, PDK2, INF2, WDR82, MNX1, TOMM70,
FOXN2, RNF14, VPS28, EMILIN1, MAD2L2, SNAI1, HSF4, CYC1, ZNG1E, CCDC74B, HDDC3, HMBOX1, SNRPC, BRD3OS, NFKB2, RNF121, MYO7A, DFFB, THUMPD1, XPO7, ARHGEF40, DCPH1, MRPL51, OGFOD3, PPID,
ZC3H11A, GTSF1, SPSB3, PIP4P1, CTNND1, CHP1, POLR2M, BATF2, OPRM1, ANKRD9, ECHDC1, FKBP14, H3C1, ABHD17B, HYAL4, SHANK2, CCDC137, SLC26A6, NDRG3, CATSPERG, FAAP24, NFIB, LRP10, MDGA1, ARL5A,
MSANTD1, SGF29, TRAPPC12, PLEKHA6, RAI1, IKZF5, MED9, NDUFB5, ABLIM2, SACK1C, RCHY1, ANKRD42, RPS13, ZNG1A, METTL2A, SHOC2, KDM1A, CKAP5, CHD1L, PSMA7, RDX, GPR37L1, PPIL3, PPIL1, UFD1,
AUP1, FPR1, NCMAP, MTFR2, CGB2, SPPL2B, PPP1R8, SLC25A16, EP400P1, TREX2, DTWD1, PTPRF, C12orf76, CDK5RAP2, MRI1, PSMD9, UACA, ERAP2, CCDC122, ANO6, MCM10, LGR4, STX5, KAT2B, FLVCR2,
AKR1D1, PLEKHO2, KAZN, PRAG1, ZNF446, SPP1, LCN2, C11orf21, DNM1, TMEM179B, PRKCH, ATP6V0A1, FILIP1L, PRCC, RRP7A, DICER1, BDP1, IGLV6-57, CFAP251, TAS2R14, ITGA5, TGFB1I1, NECTIN4, STRBP, MLEC,
ARMC2, ARMC1, GAB1, ANKRD23, RAB11FIP1, NDUFS5, ADM, AKT1, PNPT1, TTC8, TEPSIN, OSBPL3, EME1, KLHDC1, MYCBP2, PKLR, PRDX4, TBC1D9B, YY1, COL16A1, ZBTB38, WSB1, TRAF3, GNA11, NDUFA10,
PTPRK, CYB5D2, EIF3A, USP2, CDC26, DENND2D, CBLN2, WWTR1, SOX18, HMBS, SCAMP1, LRRC37B, SLC27A3, DHRS2, GLIS2, KPNA7, DUSP3, SLC17A1, PKD1L2, GID4, FBXO44, PKD2L2, GATD3, PDCD2L, UBTD1,
HSD17B2, SNRNP200, CMC2, STK16, CES2, PREX1, CIPC, CRIP2, GOLGA8A, MFSD6, BMPR1A, CRADD, ZNF319, SYNJ2, SNRPA, INKA1, GFM2, PLS3, TMEFF1, PCOLCE2, PLD6, PLCH2, C1D, RAB22A, LRRC47,
COQ2, PLEKHA1, GAL3ST4, GSTP1, SLC51B, FDXR, TBX15, ETFDH, CLN5, CEP104, IP6K1, CYP2E1, PIK3C3, CCL20, ZNF576, TMEM256-PLSCR3, LPIN1, MAFK, CCDC88B, PNPLA3, ZNF799, RMC1, HTRA2, IL15RA, RWDD4,
COMTD1, B3GNT3, RNF103, SCARB1, PIGBOS1, NAE1, IL34, MNT, PAPSS1, CACNG7, AK3, ZAR1L, CFAP46, TPI1, PHF19, NUFIP2, DUSP1, RIN2, ALDOA, CARMIL3, SNF8, TRAF6, CINP, PAFAH2, FARP2,
SMC6, MLLT10, SPTLC1, MFSD2B, CCDC3, FMNL1, ZNF566, PRCP, TOB2, HMCES, APOLD1, C12orf43, TRAPPC5, ST14, HMGCS1, LPGAT1, KIF16B, PDSS1, CDK6, SLC4A1AP, SFRP4, ESYT2, PWWP2B, NOP14, TMEM14C,
PHB2, ORC4, NPL, AP2B1, MPHOSPH9, TBC1D1, ZNF277, BUD13, SBNO2, DYNC1I1, AGMAT, ZNF572, RGS6, N4BP2, PGS1, CPSF1, LMF2, TRAPPC9, C8A, RAB27A, POGZ, MAFA, ARL5C, TLCD4-RWDD3, IL12RB1,
TCF12, KDM7A, C15orf61, SSB, FASTKD1, PRAME, PRSS12, TTYH1, PGAP2, KCTD19, WNT11, ARPP19, ELL3, SRP68, LLPH, HOXC9, PTPN11, SGTA, S100A16, APOA5, SPMIP4, DIDO1, ABI2, MAPK14, PSMB7,
ZNF142, SF3B2, OPA1, EIF1B, CDC42BPG, LIG4, TRIM11, ZBTB45, CHMP2A, ROCK2, RPL17-C18orf32, CITED4, GOLT1B, RNF125, TIMM50, TMEM139, MROH1, DYSF, ARHGAP4, CEP192, TLN2, HIC2, MGAT4A, GHR, AEBP2,
DET1, ANKRD11, RIPOR1, PPARGC1A, PHACTR2, LSAMP, SLC22A23, NRDC, KLHL5, LRRC59, FAM86C1P, SRCIN1, ENOX2, DUSP11, PER1, CASKIN1, TANK, SPRED3, MAP1LC3B, POLR3H, SMARCA1, PISD, DYNLRB2, MCL1, GRB2,
LRIG3, MEF2B, FYCO1, RNF150, ANAPC16, FNDC11, TOMM6, TLL2, RAB7A, CERS5, P2RX4, NLRX1, ARRDC2, TUBE1, RXRB, ECSIT, CYP2U1, GORASP1, NUP50, PPP2CA, WDR12, PAOX, DNAJC8, CDC16, P2RY2,
ZMYM5, MOAP1, ARIH1, CLCN4, TTR, BRCA1, C16orf95, SLC20A2, RXRA, LMTK1, TMEM8B, KCNH6, HSPA5, TMC4, TMEM134, H2AC21, HSD17B4, ECD, SEPTIN12, DDO, CRACR2B, SAC3D1, PPIF, ZNF174, AFDN,
CHCHD3, AKAP1, SPOCK2, VMAC, BCAS2, CCNL2, PDE8A, FRK, CYB5R3, RCN1, NUDC, MZF1, NPHP4, TIMP1, GARIN1B, HERC5, MRPL42, CDC6, SLC25A22, TM4SF4, CASP10, AKIRIN1, NDUFC2, E2F2, SNRPD2,
ZSCAN29, MBL2, MIOS, CTSB, NEK11, INHBE, SDF2L1, MSR1, JAG1, ZFP91, DRD3, CDHR5, CALM3, RPL13A, EDA, CTDNEP1, SLC43A1, SLC20A1, IER3IP1, OLFM1, TEF, BDH1, CCDC92, ATP1B3, SF3B3,
FAM76B, NASP, IFTAP, AAMDC, SLAIN2, DDAH2, ALKBH1, GJB1, KLHL28, TXNRD2, C20orf96, SIDT2, SIAE, LCN6, TSPAN14, SSBP3, CPB2, KCP, BMPR2, SECISBP2L, NDUFV1, CYP4V2, MTCL1, TYW3, ZNF580,
ALG10B, COPB2, SENP5, BLOC1S5-TXNDC5, SETX, CEP131, PDCL, TXNL4A, TRAF2, SPPL3, PFDN5, RAB31, KRT8, HOMEZ, SLC25A18, DVL2, EEF1AKMT2, FKSG49, ZKSCAN8, FOXP1, FSAF1, AHSA2P, PPM1N, FITM1, DOP1B,
SEL1L, PHF21A, ALDH2, TMED5, MMP11, ELL, CASK, GPR119, GRN, PTGDR2, CLDN15, WDSUB1, LUC7L, DCTN1, DDX10, PMPCA, ORC5, CFAP20, CNNM4, ATOX1, LGMN, CARD8, ELOVL2, SERTAD3, FERMT1,
ZNF37A, ARHGAP40, SLC23A1, YWHAZ, MARCHF9, BTG3, DOCK4, RPL21, PSMC4, NEU4, DBR1, TMEM234, SCYL1, DENND1A, MT1G, IRF2, TMEM106A, CFL1, GEMIN6, HACD1, RNPEPL1, IL32, TMCO4, CZIB, UCKL1,
MOV10L1, CLIC4, RUNX1, SLC25A39, SYT7, PLEKHM1, HSD17B12, APAF1, UBALD1, TRMT10A, JRKL, KCNH3, VPS25, SOD2, TTLL12, ALDH3A2, AATF, ZNF480, MRPL36, RAD17, LRP3, POLM, SUCLA2, CHIC2, TMT1A,
UMPS, ZNF121, NSUN4, SGPL1, ENO1, SRF, TNFRSF19, LONP1, SLC30A1, MGAT5, ABHD16A, BET1, ZNF420, HES4, RAD54B, H2AC4, PDCD10, CASP3, GBA1, YPEL4, KLHL7, ABCA2, UPF1, FBXW8, RMI2,
SYNPO, ARHGAP33, RASL10B, ARHGEF37, MFAP3L, ERI2, SLC7A5, CCDC47, CCDC25, SLC25A35, CSTB, KLHDC2, CNPPD1, PHLDB1, HSPA4L, PTAR1, EYS, PAPLN, ACTN4, IER5, PTK6, OCIAD1, ID2, SCML2, CHIT1,
KIF7, ATXN2, TNS2, DENND3, GPATCH11, TARS1, SNX17, GYG1, UROS, GSTK1, SRSF3, PSMD11, PLSCR2, PSMD6, PPP4R1, SPNS1, PRR4, ZBTB47, FRMD8, NPAS1, AUNIP, MAST4, ZNF771, RASIP1, CCDC183,
ERVFRD-1, FKBP3, CROT, SSH1, PRDX1, KLHDC8B, FRZB, HPX, CCZ1B, DPM2, NDUFAF6, PLA2G4D, SSC4D, ATP8B2, HS6ST1, HSPE1, ACAT2, EXOSC5, SH2B3, C19orf48P, EFCAB14, CD302, MRPL43, ZNF354A, FASTKD5,
EEF1AKMT3, SAR1A, PINK1, MYO19, TPP1, USP15, NDUFAF7, EVPL, TIMM22, ZDHHC6, SNTA1, EEPD1, TM2D3, QSOX2, PDIA6, CRLF3, MBD6, ACBD4, TYMS, BRME1, NDUFB7, CDKN1A, ASIC4, TBXAS1, EPAS1,
EFNA4, LPCAT4, RPL19, RTEL1-TNFRSF6B, VPS72, IGLV3-12, ABCA5, CCND2, ARHGAP30, ARAF, THOC2, MAP4K2, HNRNPUL2-BSCL2, PARL, SUPT16H, PHYHD1, DOLK, MTLN, NUPR1, LRIG1, PSMG3, PDCD7, UQCC5, SPI1, AIFM1,
TSC22D4, MEX3A, CUL7, OGT, HAL, RNF215, S1PR4, TXNDC5, CNGA3, DYNC2I2, UBAP2, DNAJC12, NDC80, GAB3, WDR7, RASGRF1, ZFP2, EXTL3, LETM2, TECPR1, TRMU, TAL1, CC2D1A, ENTPD6, DHCR24,
RB1CC1, TRIM71, PHF12, DNAJC14, DUSP28, ZNF23, SYCE3, PTP4A2, TMEM268, TFDP1, CAPS, ZCCHC4, SMIM29, HAUS8, RPS24, POGLUT3, SLC22A1, HIBADH, EGR1, PDIK1L, DNPH1, VAT1, GALE, SMARCC2, BCAP29,
NUP42, IBA57, SNX24, TOB1, OTX1, GNB1, TJP2, ARTN, ISY1, TINF2, SNU13, MUC1, ENOSF1, ADGRB3, CABLES2, TMEM68, RIT1, PTPN6, JADE1, DLL1, GNAI3, UBE2Z, SUN5, SLC22A5, MIGA2,
TTLL13, ZBTB42, IQCK, CALML6, ZNF622, SLC38A8, DHX16, ELF3, ZNF148, YWHAE, PGF, C11orf65, VWA8, RBMX, PSMD12, LENG8, CNN3, TDG, ATP6V0E2, KLC4, FCHO2, DCTD, NUP43, HEYL, ASAH2,
YTHDF2, WASF2, MIEF2, SSC5D, RBM12, PHLDA2, GLYATL1, CNTNAP5, WNK4, SLC44A3, ADAMTSL5, RLIG1, MAML2, TSFM, SLC25A47, ZNF136, ACAD10, EAPP, MCM4, PTGR2, PTPDC1, TEFM, HSP90AB1, KIAA1614, SLC9D1,
KBTBD6, SLX4, PDE12, FBXL19, MBTPS2, RRP8, UBQLN4, ZBTB14, ZNG1F, PTRH2, WDR18, ZKSCAN3, SHPRH, PCID2, CDK13, MYO1C, CABIN1, SMIM1, SPMIP6, SRGAP1, SLC13A3, UPK2, MRPL19, ATF2, ITPA,
WIPF2, SGSH, ZDHHC8, TXNL4B, HDAC6, TTI1, MRPS31, BPHL, GNPTG, PEX12, CHRNA2, DOCK7, PYCR2, MED8, PLEKHG6, FETUB, GALK2, PDS5B, GHITM, SLC1A5, TJP3, SMAD3, ECI2, SKIDA1, DNAH14,
TSHZ1, KLHL23, GPR107, ZNF783, ZNRF2, MTX1, UNKL, BACE1, EMX1, TOMM20L, PHC1, LMO2, DCTN5, SH2D5, SLC18B1, PWP1, MDS2, ASPH, GGH, ARPC1B, CAP1, NDE1, DHX37, KIAA0319L, KAAG1,
RAB2B, ZNF658, ROR1, LAMP2, CIAO2B, ZNHIT3, SLC25A5, ZNF669, OXNAD1, CERS6, PARP3, ACIN1, DMRTC2, GRM1, PHACTR4, KDM2B, ARFRP1, PRELID3B, BCL10, ORC6, NOC2L, CADM2, AKAP8, MCM7, POC1A,
FAM3C, PEX6, CLDN12, SSPOP, DNAJC19, PNLIPRP1, ASPDH, ASL, MOB3A, ERCC5, DLGAP4, DNASE1, PRMT1, ANKRD2, STOML2, GSX1, JMJD4, NR1D2, JAK2, SLC17A6, FAM120AOS, TSTD3P, TMEM143, MTRFR, UBL7,
BOK, RPL37, ITGB2, TLCD1, ANAPC15, STK11IP, NOP58, TMEM256, OVCA2, IQUB, GUSB, CYP4F3, MYG1, CAPN3, HJV, SURF4, RGN, DHRS12, MALT1, GSS, ING1, TPR, NECTIN3, ALAS1, PPL,
FKBP2, SH2D2A, CLTA, AKAP7, FAM186A, ANKRD10, TSKU, CCDC88C, MTMR10, ELMO1, RPL41, SNTB1, GCSAML, TARBP2, ANKRD13C, IKBKE, ZNF696, YIF1A, SH3YL1, TF, DNAJB4, PLEKHH3, C8orf76, H4C1, SLC46A1,
RCBTB2, CHAMP1, DNM2, PPP1R12A, MSL1, CCNG2, ZNF221, LYSMD1, SDC1, MYO15A, CRELD2, KPTN, TARS2, ANO9, SLC34A1, CDC42EP1, MIEN1, EVL, ZNF544, CAPRIN1, SHCBP1, MRPS26, ANLN, LRFN4, IL18R1,
ALAS2, TAF2, DUT, GSR, EOLA2, ABCB8, TAF1D, GLG1, STK32C, LAD1, NMNAT3, GPATCH3, SRI, NEK1, GIPC2, BEND6, ALDH3B2, F2RL3, FANCB, AAAS, TSSC4, BCL2A1, ANKIB1, MSMO1, C12orf57,
TMA16, PALM2AKAP2, MPZL3, STAT6, PELI1, TSSK6, IFIT3, ZNF644, CA8, MTMR4, TIMP2, ZFHX2, NDUFB6, IQCH, PBK, AP4B1, ELP5, MIER2, TRIAP1, TVP23C, NOA1, PMS1, ARHGAP11A, NSMF, GRAMD1A,
ARB2A, ZNF721, PPP1CB, ROBO3, FBXL9P, SIL1, KIF20B, KIFC1, TMEM41B, SLC22A25, WRAP53, FRMD1, RBM22, CAPN11, FOXA2, ESAM, ZNF670-ZNF695, C2CD4A, TUBG2, INKA2, STX8, NAAA, GPX3, EPHB4, CHMP1A,
POLH, PDE5A, FUZ, PDK1, TGFBR3, HEXB, APOBEC3B, IQCN, FGL1, SENP7, NRL, HERPUD1, ENO2, PLS1, PGD, PDCL3, P3H4, C7, ANKRD36, BCL2L13, TRIM47, ATL1, PPP1R13B, REST, STX10,
HAUS7, TMEM91, SPAG7, CCDC121, ZNF839, TPD52L1, CLDN23, CUEDC2, ZNF211, GCNT3, EPS15L1, UPRT, ZNF200, ZNF114, SUMF2, RUBCNL, S100Z, ATXN7L3, HDAC8, CYRIB, CENPB, ZSWIM1, MSMB, HGD, ALCAM,
UNC119, POLN, TMEM161B, API5, FGFBP2, GALNT10, F11, C4BPB, SPAG16, TDRP, PRKCZ, DCUN1D5, PLXDC1, PIK3CA, CASTOR1, TUBA1B, RALGPS1, TGM1, EIF4A2, ZNF585A, ATP13A4, TIE1, PPFIA3, KLHL18, UBE2Q1,
SOAT1, AMD1, STING1, SLC39A11, HMGB1, LLGL1, METAP2, PKM, USH1G, REXO5, KHDRBS1, ARSD, KASH5, CYP2S1, ADPRM, UCHL5, RMDN1, DDX18, TNS1, ATP2A2, COG3, COQ7, NOTUM, TFG, TMEM150B,
CACNA1D, AGFG1, BAIAP3, CLP1, MATCAP2, ATP2B4, DSC2, OSGIN1, SLC68A1, CRYZL1, SETD6, RNF126, DNAH11, ZC3H12D, ANTXR1, CRACD, SYTL1, WDR89, EXOC3L1, POLA1, THTPA, NPAP1, FBXO24, CRB3, SLC4A3,
PRELID2, PSMA2, TMEM128, TMEM191C, HSPA6, NR2F2, PPIP5K2, TLX2, SLC38A9, AFTPH, LMAN1, ATPAF2, TGOLN2, FAM177A1, INAVA, NUP155, ACMSD, MAZ, ADSL, MYO18A, KLF6, TIMM23, MAD2L1, ZDHHC3, TRIM4,
TTC7A, STMN3, MAGI1, GYPB, SLC30A7, NLE1, FAM20C, LTBP3, TM2D1, XPR1, GMDS, KLHL20, ITIH4, SRSF2, TAFA5, SAFB2, EMSY, PFN2, APBB2, PLIN1, DNAJB2, RNASE4, VWCE, TMEM86A, PERCC1,
C10orf62, TBP, TOMM5, MINPP1, USP31, GTPBP4, HSPH1, TP53I13, CAMK2N1, ZNF675, OTUD5, UBXN2A, UBTF, ZDHHC7, RPP25L, PHF20L1, FAM114A2, NID2, C19orf53, CYSRT1, AOX1, EPOR, SH2B2, ADAMTS3, MGRN1,
METTL25B, GPRIN2, PCDHGB1, ZC3HC1, MXRA7, PXYLP1, GGT5, MECOM, RPP38, CAPRIN2, KNSTRN, SLC7A7, FKBP4, EPS15, NSMCE2, KATNBL1, TXNL1, ANKRD27, CFLAR, UBE4B, KIF22, ATF7IP, WNT3, ARMCX6, TMEM255A,
AK7, EMILIN2, ZBTB7B, PDE11A, CLCF1, SCAP, POLR2K, GCH1, ANKRD40, MDH2, MANSC1, LYRM1, MVK, ZSCAN32, OXT, BCAR1, RRP15, TK1, PAIP1, SNIP1, RAB3IP, XKR9, TPPP2, GEMIN5, LIPT1,
ITFG2, ITPRIPL2, LGI4, FAM184A, DELE1, SLC35E1, PIAS4, CIAO2A, RPS10, DLX2, PRPF38A, ZNF431, SAMD4A, RNF139, ZNF627, BMAL1, METTL22, NAPB, ARHGEF17, CTPS2, UVSSA, ABHD18, CHLSN, PCED1B, FANCA,
SFT2D3, NBPF12, HIGD2B, THAP6, ACSS2, SHMT1, BRCC3, NCAM1, MBNL1, MAVS, ATAD3A, STARD3, CACNA1C, MYO9B, RPL8, INPP1, SEM1, AVL9, COX19, XPNPEP1, DNAJC7, NOL9, AGO1, SPRY2, RALGPS2,
NDUFB9, HMGN2, URB2, GADD45A, CTSH, RMND5B, SOWAHB, EEF2KMT, BRIX1, CCDC120, ATRIP, ABHD14A-ACY1, SARM1, MLH3, POLD1, SH3KBP1, RPL38, ADCY9, TULP1, NR2F6, SELENOF, MSTO1, CAND1, IFITM2, GATAD2B,
CILP, MTA2, RANBP3, PPP1R16B, PIP4P2, NOC4L, PFAS, TMED2, PLAGL2, KIFC3, CFAP57, CHUK, RAP1A, KRT7, POLL, ZNF875, MAN2C1, FAM43B, C2CD2L, POLR2H, CDA, FBLIM1, KMT2C, CFAP410, FAM135B,
TMEM223, USPL1, VAMP3, NAF1, GOT2, FANCC, UQCRH, MYO9A, SEMA3F, SLIT3, RAD1, CEBPG, PCSK1N, BNIP1, RFX1, CHAF1A, PAM16, POLR2J, SIX4, RPN1, LARS1, SLC8A2, HAMP, PDSS2, IFT22,
INTS6, ALAD, LTV1, ALKBH6, PLCG1, ZNF222, TMEM44, ABTB2, ESRP2, ZNF382, SLX9, DCAF13, METAP1, IGLV1-51, THOP1, GNAS, ARMC5, MCCC2, STARD13, SON, STRN3, CCDC97, RPS28, NLK, UPB1,
TSR3, STK25, ICAM5, ARHGEF39, RNF19B, STKLD1, CPE, FOXN3, ZNF503, TRAPPC10, AP4E1, DCP2, POLE3, AGO3, PCYT2, CFAP20DC, GPR156, SPTAN1, FBXO17, MAP1LC3B2, PPP2R5A, AFAP1, SAGE1, PLXNB3, DMXL2,
POC5, DBP, BAG3, CT45A10, GARNL3, NPLOC4, SPINK9, PLA2G2A, PCSK1, ADH6, SLC22A31, CCDC86, NEK6, C18orf32, AKAP3, MIX23, NUDCD2, ADISSP, TBC1D8B, TARBP1, ITGA2B, BCAT1, C13orf46, FFAR2, NDUFA13,
DNAJA3, IZUMO4, LYNX1, PLEK2, CHN2, RAD9B, RAP1GAP2, SIKE1, CCR10, CRYAB, CERS1, HSD17B8, CA1, PSG8, KEAP1, ZNF185, GGPS1, HDAC5, LLGL2, ZSCAN20, METTL2B, SUGT1, FGF13, CLDN6, DDX54,
FGFR4, PCBP4, SOCS7, APEH, YJU2B, GPATCH4, CBX4, GPATCH2, NEURL1, FBXO31, SLC35D1, SIRT5, CIAO3, NDOR1, SPSB2, C6orf52, CFAP299, PTP4A3, SSBP2, CFAP97D1, HTR3E, ANXA2, UTRN, TRMT61B, ZNF354B,
ABCB4, SRXN1, CCL24, EBI3, NPRL2, BCCIP, STEEP1, SUCLG1, ZNF280D, EXOC1, UNC5CL, MYOF, IFT43, PYGB, AANAT, WDR46, ANO3, PCGF3, CDK9, MRPL32, CRAT, ELMOD3, SLC43A2, GNE, TXNIP,
STRN4, PRKACA, LMNB1, TNKS, ATP9B, S100P, YAF2, VTN, SEPTIN1, MIMS1, SCGN, PSMB10, EHD1, PLGRKT, OSBPL8, MRPL39, LRRC43, NKAP, TRA2B, IPO13, TCIM, C4orf36, VPS35L, GGNBP2, BRPF3,
ABCB9, PTCD2, NR2C1, DYRK4, SCAI, SLC25A40, TIMM44, CCAR2, POLDIP3, NLRP14, PHAF1, TINCR, PLEKHB2, DCLRE1C, PLBD2, RECQL, CNOT11, ZNF12, PTPRU, NBR1, SLC38A4, NDUFS7, ARRB1, SCFD1, MDFIC,
CRIP1, XRN2, CEACAM18, TRPT1, RBL1, SYNJ2BP-COX16, FAM219A, MCHR1, MAP7D2, COQ9, C18orf54, PTCD1, PLIN2, HMOX1, RLIM, ACTR3B, RHOC, CREBL2, EMC4, NIBAN2, MYCL, ARGLU1, METTL13, RHOB, SP3,
ADRM1, TOM1L2, EML6, CD274, VCL, SLC16A13, SENP1, FITM2, CAPZA1, MUTYH, SMIM19, DNAJB12, AXIN2, ARPC4-TTLL3, TRAK1, ANKAR, SNX9, RAB5B, LRRC8E, DFFA, GGT6, PITX2, SEC63, CDC73, KLHDC7A,
DNAJC18, MTDH, PIM1, SCAF11, BCAP31, C1orf35, RELT, SLC6A6, ADGRE5, RRP1B, KCNJ11, ZHX1, ZNF280C, TFPI, ZMAT5, UNC13B, EBAG9, QRFP, ATP10B, GOLGA6L7, CCDC186, ASCC2, GTF2H3, RERE, PARP12,
EZH1, DCAF6, FGGY, NEDD1, CSAD, CUL1, HHATL, DCHS2, PEX5, PRDM10, PRSS27, LRP12, WASHC2A, SAT1, EPG5, CACNA1G, ATAD5, CD63, CFDP1, TTC39A, DDX19B, VGLL4, DYNLT1, INTS12, EIF4E2,
MTFR1L, PLAAT5, NOP10, SLC22A12, FAM135A, NDEL1, ZNF22, ZNF790, CDK11A, DIO1, SAP130, SLC35E3, CCL15, ALDOC, CBLL1, NBPF19, OPTN, SCARA5, RAB8A, MALSU1, ALDH5A1, RAPH1, TRIM62, TUSC2, ZNF253,
UQCRC1, COPS7A, IDH1, CARNMT1, ANKEF1, ATF3, CBFA2T2, DYNLRB1, DDHD1, UBE2T, IDH2, RNF208, VPS26C, INPP4A, RABGGTB, SDAD1, ADAT3, ZBTB48, SEC23A, LCMT1, METTL17, FGFR3, SMG6, ELP3, YIF1B,
BBS1, SSR2, HDAC10, H2AC6, VMP1, MRPL18, MPZ, C1S, FCRLA, CAPZA2, POFUT3, GPNMB, CLSTN3, CPPED1, MXD1, KCTD20, MIR1915HG, USP10, TMEM278, TTC23L, IER5L, SNAPC4, N4BP2L1, HROB, RFX3,
RAB37, RARA, KPNB1, NUDT7, EIF4G1, GAS2L3, PLAT, GGA2, VSIG10, TXNDC15, TMEM170B, ZNF621, HES7, SDHC, ZBTB26, CLEC16A, IPMK, YES1, CLIP1, COPA, NQO1, SLC39A3, GNA12, SCNM1, CYP51A1,
FBXO36, NKPD1, KCNC4, SYNGAP1, HMX3, TRPC4AP, HDIP1, DAGLB, NEURL2, FCHSD2, NOP56, SMARCE1, ZNF292, MUSTN1, CALR3, CCDC51, PNPLA7, NME2, LSS, MPV17L, EPB41L4B, APOL3, TMPRSS6, SLC35B3, SH3BP5L,
BRAP, PRR5, TMEM9, SAMD10, MPPED2, RAB11FIP5, ATP10D, RFX7, RPL39, TLE2, TM9SF4, AGPS, TIGD2, RBP1, MRPL21, CDC42EP4, SNRPB, BANF1, ANKHD1-EIF4EBP3, RPS10-NUDT3, ITPKC, MARCHF2, MAP2K4, REPS1, ZFPM1,
HELZ2, DNAJC25, TGM2, DST, THOC3, IFNA2, GNPDA2, GTPBP3, MAPK8, TSN, PIGC, LAPTM4A, DLG4, LDHA, DDIT4, A2M, HAAO, PRCD, TMEM94, NME9, MPG, SERPINA3, NT5DC1, ZNF24, SWT1
